ZNF251 (zinc finger protein 251)
Homo sapiens, ChEA3 tissue library, prostate

Content: genes co-expressed with the factor in samples of this tissue

Co-expressed genes (300):
MANSC4 ZNF248 MSMP LOXL1 PODXL RP11-272G22.2 STRA6 BHLHE41 PXDN GBA2 MUC5B UNC13D DRAXINP1 ZSWIM8 DKK1 MICALL2 STX1A CDK5RAP3 LPIN3 PLAU KRT75 OSBPL7 PAEP SRSF5 KRT85
LLNLR-271C9.1 GALNT6 FER1L4 SLC26A6 CAPS RGP1 COL6A1 INAVA DCAF4 KRT86 APOBEC3G MARK2P11 COL6A2 NPEPL1 CCDC9B PDGFB ROS1 CTB-60B18.15 DCAF5 ANOS1 STOML3 STK36 MYH16 ADAM19 RP11-281P11.1
ANO1 GSDMD ENGASE LGALS3BP ZFYVE1 HOXB5 ALOX5AP KRT79 SEMA3F CAMK2G STAT2 OPN3 RECQL5 SIPA1L1 VSTM5 FAM9A FIBCD1 CTHRC1 SPRY4 HOXB3 CPSF1 OPRL1 ZFTRAF1 SEC24C RP4-742C19.12
GGA3 SCG5 APOBEC3C TMSB4X TYK2 ADAMTS14 PSEN1 PTK2 HLA-DRB8 SULF2 B3GALNT1 COL13A1 ANKZF1 NFE2L3 FGD1 ZNF266 COG1 OSCAR ARFGAP1 PARP10 SLC4A3 MAMLD1 LRRC14 PILRB MSANTD2
GDPD5 HEPHL1 RP11-203F10.1 FNTB ATG16L1 CCNY FZD8 LAMB2 DPF3 ACSF2 MYL4 NDUFA5P12 HDAC7 RHPN1 ENTPD6 RPS23P3 MSL3 SDR42E1P4 TRIM9 ABLIM3 GPR173 VPS28 ZNF692 SPTSSB ATG14
KLC4 KRT87P BTF3P4 RGL3 RBM25 EXD2 AP1G2 SMURF2 PLCG1 BCAR3 ROBO4 KISS1 TMC4 EFNB3 CLTRN AKAP8L ATG4B SLC35F2 SIRPD INHBB PKIA UBE2Z TNNT1 KRT81 NUAK1
TNC ZMYM3 CGB8 CCNL2 NYNRIN CUEDC1 CTB-47B8.5 RP11-159J3.1 TMEM94 AKAP12 GUCY1B2 ATP5F1AP8 POFUT2 APP ZNF133 AC060834.2 PLEKHG5 MAGED2 NAT9 COL4A5 DDX5 C5orf46 TOP6BL AGAP6 SHFL
RP13-347D8.1 RBM6 ENDOV GAA EVA1A CPT1B WWC3 RP11-240B13.2 ABCC3 GPR39 ZNF707 HERC2P2 MMP9 KCNN4 SLC20A1 SMOC1 COL5A3 RP11-44N17.1 P4HA1 CA9 STXBP2 QTRT1 TRPC4AP HOOK2 NRP1
RPE65 LIME1 DNAJB2 OBSL1 PRPF39 KIFC2 ANO8 NFATC4 PLXNB3 PTK6 PRR5L ZNF7 BMP1 SEMA7A EPHB6 RSAD1 SFXN3 UCKL1 PGS1 TLE2 SLC28A1 PTX3 ARHGAP27 INPPL1 SEMA3A
RPL29P19 TSNARE1 HOXB6 KYNUP1 MROH3P PPARG UNK IL1RAPL2 RP13-104F24.3 TMUB2 C10orf55 MAN1A1 SAP30BP TSPYL5 EPOR SETD4 EXOC7 DERL1 AKAP17A IRF9 PCDHA12 COL4A2 FUT8 GPC4 KIF7
TMEM74B SMPX ADGRE5 ARAP3 RTEL1 HERC2P3 RP11-564P9.1 SHARPIN FSTL1 CNTNAP3B CUL7 PABPN1 TCIRG1 EPHB4 CRTAP FGFR1OP2 TJAP1 PLXNB1 APBB3 ZNF76 ZNF558 YJU2B RP11-545J16.1 KLK6 DDX42
VCL PFKFB4 DENND2A RP11-100G15.7 AQP7P1 CPZ MAN2B1 RXRB ASAP1 GLI3 SH3BP5L TMEM9 TAFAZZIN PPP1R16A MAGEC3 NBEAL2 CMTR1 AADAC PTTG1IP PPP3CB PNPLA6 STX16 ACTN1 PDLIM7 ETV4
